Organism: Mus musculus
Source: miEAA, NPInter mature

microRNAs (18):
mmu-miR-101a-3p mmu-miR-101b-3p mmu-miR-1192 mmu-miR-144-3p mmu-miR-344d-3p mmu-miR-344e-3p mmu-miR-345-3p mmu-miR-361-5p mmu-miR-383-5p mmu-miR-410-3p mmu-miR-465a-3p mmu-miR-465b-3p mmu-miR-465c-3p mmu-miR-466g mmu-miR-466i-3p mmu-miR-7a-1-3p mmu-miR-873a-5p mmu-miR-878-3p

microRNA set: Lcorl
